Transcription factor: ZNF668 (zinc finger protein 668)
Species: Homo sapiens
Database: ChEA3 tissue library, liver
Content: genes co-expressed with the factor in samples of this tissue

Co-expressed genes (300):
BRMS1 SLC52A2 CCDC137 RABEP2 ADISSP SAC3D1 G6PC3 ZNF213 YDJC HPS6 RPUSD1 XXYLT1 SSBP4 THOC6 URM1 RALY NCDN CCDC102A RABGGTA PHLDA3 DOHH GNB1L CD2BP2 DPP3 CCDC85B
ESS2 SNRPB DCTN1 LMNA CDC37 MCRS1 TBL3 CAPN10 ENTREP3 ZNF296 TEDC2 TMEM201 FARSA CHMP1A HAGHL OXLD1 THAP4 MPG MPP3 PIGT RPS6KA4 TMEM184B DDA1 ZNF574 ZBTB12
VAX2 NOC2L IMPDH1 RFXANK ACD C11orf68 MRGBP MED15 UBXN1 TMEM185B SGTA PPP4C TBCB TLCD3A SIRT6 PTGES2 PUSL1 PPP1R14B DDX39A PRMT1 RAVER1 ANKRD54 NUDT18 GRWD1 ZNF575
STK11IP NCLN PPM1G PGLS SRM SH3GL1 TSSC4 OTUB1 SLX9 NELFB INTS5 CTB-50L17.10 PPP1CA MAEA ZNF74 KLC2 SHKBP1 RIN1 C19orf47 RBM42 MIIP SLC39A13 TRMT61A CEP131 FAM234A
PWWP2B EVA1B RRP9 MAF1 AKT1S1 SPEF1 DRAP1 DCAF15 WDR46 SMG9 NSUN5 GTPBP3 SLC25A6 WDR62 MLST8 PI4KB ASB6 RCE1 DDX49 MRPL9 LZTS2 FRMD8 BYSL CLTA SLC1A5
RPLP1 RHOT2 TMEM115 BOP1 SMARCB1 NLE1 NT5C TRIM65 STK25 ZNF526 TOR4A EIF3G CUEDC1 PKMYT1 P3H4 STX10 TRABD ALDH16A1 MVB12A VPS33A PAGR1 BORCS8-MEF2B XTBD1 ABHD12 NAA10
EIF4A3 ALYREF MZT2A STK32C SSNA1 PIDD1 DVL2 NAIF1 CCT3 BBC3 QTGAL CFAP184 PDAP1 PYCR1 LIMK1 CTU2 PIP4P1 PPP2R1A TRIM47 PGP MIER2 COMMD5 ATAD3A ZDHHC24 PRPF6
PLCB3 FLYWCH2 GIPC1 REEP4 ZNF646 HOMER3 RTL8C SAMD1 PYGO2 EIPR1 SNRPA PDLIM7 RPS2 APEX2 IPO4 B3GAT3 ACTL10 HRAS VPS18 SLC35B2 EHMT2 PAQR4 SMPD4 STRN4 VPS72
AIP MZT2B NT5DC2 CHST14 TFAP2E RNH1 ZC3H18 KCTD5 SLC41A3 PIEZO1 FBF1 ARHGDIA PLEKHN1 CANT1 GTF2F1 CHPF2 NOA1 NOC4L C19orf25 DPH2 TNIP2 TSR3 WDR18 SOX12 PLIN3
ABHD16B MRM1 NAT14 KATNB1 MBOAT7 PPAN MAN1B1 RNASEH2A ZNF579 NUP62 ZNF580 BLOC1S4 VARS1 PRAG1 SPATA2 ZNF581 HSD11B1L ATP6V0C RUNDC1 GMEB2 TUBG1 FIBP MRPL10 TIGD5 ATAD3B
BSG FERMT1 C1orf159 UCN CSNK1G2 ATIC ZNF319 FRS3 TSPAN17 HGS TYSND1 MICALL1 SNAPC2 NME1 CCDC124 IDH3G NAA80 RPS19 GGN CCDC86 UFSP1 TAF6 FBXW9 DCTPP1 RPL27
UBE2J2 PIP5K1C RHBDL1 CHTF18 OSBPL7 SAMD10 EVI5L AXIN1 TPGS1 TBC1D10B LSM4 MAP7D1 ARL2 KPTN CTDP1 FBXL19 ZNF428 CBX8 DHX37 PRR7 APEX1 C9orf50 XRCC1 TPD52L2 POP7
